GO term: CRD-mediated mRNA stability complex
Species: Sus scrofa
Database: Gene Ontology annotations
Description: A protein complex that binds to, and promotes stabilization of, mRNA molecules containing the coding region instability determinant (CRD). In human, it may consist of IGF2BP1, HNRNPU, SYNCRIP/HNRNPQ, YBX1, and DHX9.
Identifier: GO:0070937
Synonyms: coding-region determinant of instability-mediated mRNA stability complex; coding-region instability determinant -mediated mRNA stability complex
Parent terms: is a intracellular protein-containing complex
Aspect: cellular component
Evidence codes: IBA biological aspect of ancestor; IEA electronic annotation

Genes annotated directly (1):
- CSDE1 (cold shock domain containing E1): part of, IBA; IEA

Genes annotated directly: part of, IEA (4):
- DHX9 (DExH-box helicase 9)
- IGF2BP1 (insulin like growth factor 2 mRNA binding protein 1)
- LOC102165761 (heterogeneous nuclear ribonucleoprotein U)
- YBX1 (Y-box binding protein 1)
